# cyanate hydratase activity

Organism: Arabidopsis thaliana
Source: Gene Ontology annotations
Aspect: molecular function
Evidence codes: IBA biological aspect of ancestor; IDA direct assay; IEA electronic annotation

Catalysis of the reaction: cyanate + hydrogencarbonate + 3 H+ = NH4+ + 2 CO2.

Genes annotated directly (1):
- CYN (cyanase): enables, IDA PMID:21494323; IEA; IBA

Identifier: GO:0008824
Synonyms: cyanase activity; cyanate lyase activity
Parent terms: is a hydro-lyase activity
